# GLE1

Organism: Homo sapiens
Source: miEAA, miRTarBase mature

microRNAs (2):
- hsa-miR-130b-3p
- hsa-miR-33a-5p
